Organism: Homo sapiens
Source: Gene Ontology annotations
Aspect: molecular function
Evidence codes: EXP inferred from experiment; IBA biological aspect of ancestor; IDA direct assay; IEA electronic annotation

Genes annotated directly (1):
- NAPRT: enables, IDA PMID:17604275; EXP PMID:21742010; EXP PMID:26042198; IEA; 1 more

GO term: nicotinate phosphoribosyltransferase activity
Catalysis of the reaction: nicotinate + 5-phospho-alpha-D-ribose 1-diphosphate + ATP + H2O = nicotinate beta-D-ribonucleotide + ADP + phosphate + diphosphate.
Identifier: GO:0004516
Parent terms: is a ligase activity, forming carbon-nitrogen bonds
